Organism: Homo sapiens
Source: Human Protein Atlas (part 1 of 3)

Genes (1433):
- PHYHIPL: (group enriched, 61407314.3 Intensity)
- CDS2: (cell type enhanced, 19616026.0 Intensity)
- PAK3: (group enriched, 9161271.6 Intensity)
- BCAS1: (group enriched, 8321080.7 Intensity)
- CD47: (cell type enhanced, 108688148.5 Intensity)
- GNB1: (group enriched, 478510280.8 Intensity)
- ARFGAP1: (cell type enhanced, 9358968.4 Intensity)
- CDIP1: (group enriched, 980746.8 Intensity)
- NEGR1: (cell type enhanced, 27207371.6 Intensity)
- CACNG3: (cell type enriched, 1075037.0 Intensity)
- LIN7B: (cell type enhanced, 754556.6 Intensity)
- PLK1: (group enriched, 293832.8 Intensity)
- NUDT10: (group enriched, 531726.7 Intensity)
- MAP2K1: (group enriched, 44277835.9 Intensity)
- HDAC11: (group enriched, 8523303.4 Intensity)
- SLC25A18: (group enriched, 14538791.2 Intensity)
- ANO8: (cell type enhanced, 255830.2 Intensity)
- JAKMIP3: (group enriched, 1448165.6 Intensity)
- HPRT1: (cell type enhanced, 59633600.9 Intensity)
- CCDC92: (group enriched, 3153737.9 Intensity)
- ANK2: (group enriched, 520244937.1 Intensity)
- LRP4: (cell type enhanced, 390984.1 Intensity)
- TMEM132D: (group enriched, 347069.9 Intensity)
- AJM1: (group enriched, 22341796.8 Intensity)
- GUCY2C: (group enriched, 47645.0 Intensity)
- JPH3: (group enriched, 425212.1 Intensity)
- HRNR: (group enriched, 1500586.2 Intensity)
- SCG2 (secretogranin II): (group enriched, 26088584.4 Intensity)
- EDNRB: (group enriched, 631631.0 Intensity)
- ACVR1B: (cell type enhanced, 496978.0 Intensity)
- CNTN5: (group enriched, 788564.0 Intensity)
- CADM2: (group enriched, 95364732.2 Intensity)
- MYO9A: (cell type enhanced, 1454647.2 Intensity)
- DLG4: (group enriched, 173269346.2 Intensity)
- PDE1A: (group enriched, 26719304.9 Intensity)
- KIF21B: (group enriched, 4046227.0 Intensity)
- FGFR3: (group enriched, 417669.4 Intensity)
- SGSM1: (group enriched, 3766618.9 Intensity)
- NRXN2: (group enriched, 8388130.4 Intensity)
- DGKQ: (cell type enhanced, 11094022.0 Intensity)
- TUBA4A: (group enriched, 2920641541.4 Intensity)
- FGFR2: (group enriched, 40825.9 Intensity)
- GRIK3: (group enriched, 3839705.6 Intensity)
- SCN3B: (group enriched, 1608349.5 Intensity)
- OSBPL2 (oxysterol binding protein like 2): (cell type enhanced, 2692202.8 Intensity)
- CD200: (group enriched, 1670897.0 Intensity)
- SLC7A10: (cell type enriched, 273595.4 Intensity)
- MORN4: (cell type enriched, 13544.2 Intensity)
- TRIO: (group enriched, 18881891.6 Intensity)
- IL9: (group enriched, 139522.1 Intensity)
- RIC8B: (cell type enriched, 34479.3 Intensity)
- RTN4R: (group enriched, 3281139.6 Intensity)
- NDEL1: (cell type enhanced, 5215749.8 Intensity)
- HPCA: (group enriched, 9489648.0 Intensity)
- KCNT1: (group enriched, 607907.8 Intensity)
- RASGRP1: (group enriched, 255345.2 Intensity)
- GPRIN1: (group enriched, 22244042.3 Intensity)
- TBATA: (group enriched, 15465.4 Intensity)
- SLC6A11: (group enriched, 4004882.7 Intensity)
- PIK3IP1 (phosphoinositide-3-kinase interacting protein 1): (group enriched, 7190.5 Intensity)
- DENND6B: (cell type enhanced, 79138.8 Intensity)
- KCNA2: (group enriched, 94021.9 Intensity)
- SLITRK1: (group enriched, 2400104.3 Intensity)
- CNTN1: (group enriched, 576639383.8 Intensity)
- LZTS3: (cell type enhanced, 2085948.2 Intensity)
- C1QL3: (group enriched, 1331599.0 Intensity)
- SLC39A12: (cell type enriched, 18735.8 Intensity)
- DIP2C: (cell type enhanced, 7572775.5 Intensity)
- CARMIL3: (group enriched, 237340.1 Intensity)
- TENM4: (group enriched, 1300050.6 Intensity)
- INPP4A: (cell type enhanced, 15385739.7 Intensity)
- MTMR7: (group enriched, 2581741.9 Intensity)
- CDH10: (group enriched, 6617754.5 Intensity)
- ASTN1: (group enriched, 6562292.9 Intensity)
- CRACDL: (group enriched, 4598658.8 Intensity)
- RASAL2: (cell type enhanced, 14086314.6 Intensity)
- GSK3B: (cell type enhanced, 7929377.9 Intensity)
- TM2D3: (cell type enhanced, 136042.1 Intensity)
- PCDH10: (group enriched, 2774697.9 Intensity)
- SLC9B2: (cell type enhanced, 35278.1 Intensity)
- NTRK2: (group enriched, 13384584.5 Intensity)
- BMERB1: (group enriched, 1947888.2 Intensity)
- ERC2: (group enriched, 29836471.9 Intensity)
- FUT9: (group enriched, 1096142.2 Intensity)
- ADAM23: (group enriched, 19390310.1 Intensity)
- TCEAL6: (cell type enhanced, 754181.7 Intensity)
- SCAMP5: (cell type enhanced, 27630290.9 Intensity)
- CHML: (group enriched, 842987.4 Intensity)
- CAMKK1: (group enriched, 36337308.2 Intensity)
- CHRM1: (group enriched, 1859500.9 Intensity)
- TECPR1: (cell type enhanced, 9729915.3 Intensity)
- NAA80: (group enriched, 45046.5 Intensity)
- CACNB2: (cell type enhanced, 455932.5 Intensity)
- ATP1B2 (ATPase Na+/K+ transporting subunit beta 2): (cell type enhanced, 49053753.2 Intensity)
- MIGA1: (cell type enhanced, 6601014.5 Intensity)
- PTPN5: (group enriched, 3128430.5 Intensity)
- CENPE: (cell type enriched, 334353.1 Intensity)
- ITPK1: (group enriched, 5389326.0 Intensity)
- NAPB: (group enriched, 178044390.8 Intensity)
- PACSIN1: (group enriched, 310867257.0 Intensity)
- GRM2: (group enriched, 20578369.6 Intensity)
- TCAF2: (cell type enhanced, 3561057.6 Intensity)
- PAK1: (group enriched, 53328526.6 Intensity)
- MAPK8IP2: (group enriched, 238384.6 Intensity)
- TMEM9B (TMEM9 domain family member B): (group enriched, 767602.6 Intensity)
- OLFM3: (group enriched, 4462708.9 Intensity)
- LSAMP: (group enriched, 77046671.4 Intensity)
- TAC3: (cell type enriched, 234343.5 Intensity)
- ATP8A1: (cell type enhanced, 103219239.8 Intensity)
- KCNMA1: (group enriched, 28302640.0 Intensity)
- BAALC: (group enriched, 1086292.7 Intensity)
- ADCY3: (cell type enhanced, 199516.7 Intensity)
- PI4KA: (cell type enhanced, 127486694.6 Intensity)
- BMPR2 (bone morphogenetic protein receptor type 2): (group enriched, 3677772.7 Intensity)
- NSMF: (group enriched, 879783.7 Intensity)
- MARK1 (microtubule affinity regulating kinase 1): (group enriched, 2520724.8 Intensity)
- SH3GL3: (group enriched, 30097798.1 Intensity)
- CARTPT: (cell type enhanced, 64323.4 Intensity)
- RIMS1: (cell type enhanced, 17937132.3 Intensity)
- GNG7: (group enriched, 560264.7 Intensity)
- HEPACAM2: (cell type enhanced, 202209.4 Intensity)
- TPGS1 (tubulin polyglutamylase complex subunit 1): (group enriched, 1327646.4 Intensity)
- FRMPD4: (group enriched, 190156.7 Intensity)
- PCSK1N (proprotein convertase subtilisin/kexin type 1 inhibitor): (cell type enhanced, 23988894.5 Intensity)
- PPP3CA: (group enriched, 150168321.8 Intensity)
- CCDC85A: (group enriched, 285285.6 Intensity)
- PFKP: (cell type enhanced, 159455868.9 Intensity)
- CSMD1: (group enriched, 4735632.2 Intensity)
- MARK2: (cell type enhanced, 20006004.7 Intensity)
- APBB3: (cell type enriched, 176326.0 Intensity)
- CERK (ceramide kinase): (cell type enhanced, 86048.5 Intensity)
- PHF24: (group enriched, 128492686.6 Intensity)
- TRPM1: (cell type enriched, 121873.1 Intensity)
- ATP1A3: (group enriched, 805284949.7 Intensity)
- KATNAL1: (group enriched, 1901196.3 Intensity)
- ALS2: (cell type enhanced, 1269398.5 Intensity)
- SPIRE1 (spire type actin nucleation factor 1): (cell type enhanced, 2262550.3 Intensity)
- ARFGEF3: (cell type enhanced, 26589863.8 Intensity)
- DCLK2: (group enriched, 26322188.3 Intensity)
- NPTN: (group enriched, 65087638.1 Intensity)
- ADD2: (group enriched, 183380701.0 Intensity)
- PAK5 (p21 (RAC1) activated kinase 5): (group enriched, 1862476.8 Intensity)
- BAIAP2: (cell type enhanced, 68830302.9 Intensity)
- GPM6A (glycoprotein M6A): (group enriched, 508376667.7 Intensity)
- ZC2HC1A: (cell type enhanced, 9712001.8 Intensity)
- CORO2B: (group enriched, 42617448.9 Intensity)
- DOCK3 (dedicator of cytokinesis 3): (group enriched, 14194207.8 Intensity)
- PLCB1: (group enriched, 157512408.4 Intensity)
- CTTNBP2: (group enriched, 2170101.1 Intensity)
- GABRA3: (group enriched, 10813884.7 Intensity)
- MAP3K12: (cell type enriched, 115859.0 Intensity)
- SLC7A3: (cell type enriched, 112381.6 Intensity)
- MARCKS (myristoylated alanine rich protein kinase C substrate): (cell type enhanced, 119564104.1 Intensity)
- ATP6V1F: (cell type enhanced, 26246776.8 Intensity)
- HYCC2: (group enriched, 8518643.0 Intensity)
- DNAJB2: (cell type enhanced, 31292205.5 Intensity)
- PCDHGA3: (group enriched, 268919.7 Intensity)
- GABRA1: (cell type enhanced, 14913206.4 Intensity)
- SORCS3: (group enriched, 761335.6 Intensity)
- KIF3A: (cell type enhanced, 16754288.1 Intensity)
- NGEF: (group enriched, 30093711.5 Intensity)
- MAPRE2: (group enriched, 75864609.3 Intensity)
- TRIL: (group enriched, 642126.1 Intensity)
- SLITRK5: (group enriched, 317578.5 Intensity)
- PPP3R1: (group enriched, 86729664.7 Intensity)
- SDK2: (group enriched, 2783129.7 Intensity)
- EFNB3: (group enriched, 2081206.7 Intensity)
- GPR37: (group enriched, 508999.2 Intensity)
- TMEM161B (transmembrane protein 161B): (cell type enriched, 697574.7 Intensity)
- GAD2: (cell type enhanced, 19925736.5 Intensity)
- GDA: (cell type enhanced, 148914534.7 Intensity)
- ASIC2: (group enriched, 46850.8 Intensity)
- NSG2: (group enriched, 502548.3 Intensity)
- ADGRB1: (group enriched, 4963985.3 Intensity)
- SLC2A3: (group enriched, 40761400.0 Intensity)
- RAB35: (cell type enhanced, 40624235.7 Intensity)
- GRIN3A: (cell type enriched, 163896.3 Intensity)
- GDAP1L1: (group enriched, 9734430.9 Intensity)
- CACNG8: (group enriched, 100991.0 Intensity)
- GPC5: (group enriched, 1023583.5 Intensity)
- GRM4: (group enriched, 205874.0 Intensity)
- RGS7: (group enriched, 25255732.5 Intensity)
- C3orf80: (cell type enriched, 100238.6 Intensity)
- HSPA12A: (cell type enhanced, 431290810.3 Intensity)
- APBA2 (amyloid beta precursor protein binding family A member 2): (group enriched, 1203087.2 Intensity)
- CDH7: (cell type enriched, 7759.8 Intensity)
- NEU3: (cell type enhanced, 837191.5 Intensity)
- VAMP1: (cell type enhanced, 11523727.7 Intensity)
- CLASP2: (group enriched, 78882990.4 Intensity)
- ANKRD29 (ankyrin repeat domain 29): (group enriched, 1603042.0 Intensity)
- CASTOR2: (group enriched, 777384.9 Intensity)
- NRXN3: (group enriched, 46732394.1 Intensity)
- SEMA6D: (group enriched, 220837.3 Intensity)
- MRAS: (group enriched, 11195933.5 Intensity)
- SH3GL2: (group enriched, 98686866.8 Intensity)
- GRIN1: (group enriched, 334142502.2 Intensity)
- SLC7A6 (solute carrier family 7 member 6): (cell type enriched, 145898.2 Intensity)
- KCNC1: (group enriched, 4989770.2 Intensity)
- ROGDI: (group enriched, 35540770.2 Intensity)
- RIMS3: (group enriched, 5054281.8 Intensity)
- ANKRD34C (ankyrin repeat domain 34C): (group enriched, 7974.0 Intensity)
- GABRB3: (cell type enhanced, 7251129.3 Intensity)
- CAMK2G: (group enriched, 34380738.2 Intensity)
- AAK1: (cell type enhanced, 28775099.0 Intensity)
- AP3B2: (group enriched, 51788385.4 Intensity)
- GABRB2: (group enriched, 17530251.3 Intensity)
- LRFN4: (group enriched, 402757.2 Intensity)
- LYRM1: (cell type enriched, 7090996.5 Intensity)
- CCDC120: (cell type enhanced, 9542.8 Intensity)
- LANCL2: (cell type enhanced, 21377525.2 Intensity)
- FYN: (cell type enhanced, 16581554.2 Intensity)
- PDXP: (group enriched, 87188541.9 Intensity)
- ATP9A: (group enriched, 19966505.2 Intensity)
- CDK5: (group enriched, 18678749.6 Intensity)
- GRIA1: (group enriched, 8853788.8 Intensity)
- KIF1A: (group enriched, 37019711.6 Intensity)
- DPYSL4: (group enriched, 65265027.6 Intensity)
- GPM6B: (group enriched, 34745250.1 Intensity)
- SYNGAP1: (group enriched, 90806416.3 Intensity)
- KIAA2013 (KIAA2013): (cell type enriched, 19867795.1 Intensity)
- PCDHGB3: (cell type enriched, 38161.8 Intensity)
- VPS26B: (cell type enhanced, 21594398.2 Intensity)
- MBNL2: (cell type enhanced, 182178.2 Intensity)
- PPEF1: (group enriched, 2411311.2 Intensity)
- RAB15: (cell type enhanced, 305313247.5 Intensity)
- BCAN: (group enriched, 160865785.3 Intensity)
- ME3: (cell type enhanced, 70829567.2 Intensity)
- ATP6V0A1: (cell type enhanced, 517037843.3 Intensity)
- GABRG3: (cell type enriched, 4662.0 Intensity)
- ME1: (cell type enhanced, 79713576.0 Intensity)
- DBN1 (drebrin 1): (cell type enhanced, 31697111.0 Intensity)
- YWHAG: (group enriched, 339716115.1 Intensity)
- LRRC4C (leucine rich repeat containing 4C): (group enriched, 78805.3 Intensity)
- TTC9B: (group enriched, 10162693.7 Intensity)
- PPM1E: (group enriched, 10495595.8 Intensity)
- DMTN: (cell type enhanced, 36858897.2 Intensity)
- IMPA1: (cell type enhanced, 25557766.2 Intensity)
- KCNB1: (group enriched, 479693.7 Intensity)
- NLGN1 (neuroligin 1): (group enriched, 825852.1 Intensity)
- MAPRE3: (cell type enhanced, 41526983.2 Intensity)
- LURAP1 (leucine rich adaptor protein 1): (cell type enhanced, 384613.6 Intensity)
- CAMK1G: (group enriched, 178058.9 Intensity)
- SANBR: (group enriched, 84879.0 Intensity)
- TTYH2: (group enriched, 746560.4 Intensity)
- DLG3: (cell type enhanced, 8129620.1 Intensity)
- YJEFN3: (group enriched, 3212843.3 Intensity)
- MANSC1: (cell type enhanced, 382465.8 Intensity)
- KCNMB4: (group enriched, 7433.3 Intensity)
- CSMD2: (group enriched, 1232574.7 Intensity)
- MAP1LC3A: (group enriched, 11515054.8 Intensity)
- FLRT2: (cell type enhanced, 1667767.1 Intensity)
- SNAP25: (group enriched, 200416986.9 Intensity)
- SLC17A7: (cell type enhanced, 92603035.1 Intensity)
- PCDHGA11: (cell type enriched, 569028.2 Intensity)
- TMEM275: (group enriched, 223286.8 Intensity)
- SLC24A2: (group enriched, 3461624.8 Intensity)
- PLXNA2: (cell type enhanced, 9335425.9 Intensity)
- STXBP5L: (cell type enhanced, 5699058.2 Intensity)
- RHOB: (group enriched, 9068951.7 Intensity)
- SULT4A1: (group enriched, 6410275.1 Intensity)
- SEZ6L: (group enriched, 8180302.8 Intensity)
- ACOT7 (acyl-CoA thioesterase 7): (cell type enhanced, 103913642.3 Intensity)
- SV2C: (group enriched, 173734.4 Intensity)
- GRAMD1B: (group enriched, 1819061.0 Intensity)
- AP2B1: (cell type enhanced, 252149668.2 Intensity)
- CEND1: (group enriched, 192067021.5 Intensity)
- CBARP: (group enriched, 87137754.2 Intensity)
- PTGDS: (group enriched, 4249495.7 Intensity)
- PRKCB: (cell type enhanced, 39655576.7 Intensity)
- KCNQ5: (group enriched, 208241.5 Intensity)
- BRSK2: (group enriched, 6429687.2 Intensity)
- MEGF8: (group enriched, 1062453.6 Intensity)
- SH3PXD2A (SH3 and PX domains 2A): (cell type enhanced, 2024010.1 Intensity)
- NUDT11: (group enriched, 172810.1 Intensity)
- GNG3: (group enriched, 4672033.5 Intensity)
- KCNQ3: (group enriched, 110227.5 Intensity)
- ARR3: (group enriched, 1692544.2 Intensity)
- ZNF365: (group enriched, 3225577.8 Intensity)
- PDE4B: (group enriched, 1108427.8 Intensity)
- PRMT2 (protein arginine methyltransferase 2): (cell type enhanced, 737613.8 Intensity)
- SH2B1: (cell type enhanced, 9342929.8 Intensity)
- FEZ1: (group enriched, 743899.1 Intensity)
- STK32C: (group enriched, 7730273.1 Intensity)
- FNIP1: (group enriched, 657271.2 Intensity)
- PDPK1: (cell type enhanced, 17517260.0 Intensity)
- BASP1: (group enriched, 1132610567.5 Intensity)
- CBLN4: (group enriched, 53517.3 Intensity)
- PSEN1: (cell type enhanced, 948061.8 Intensity)
- TYRO3: (group enriched, 4865168.0 Intensity)
- FAM171B: (group enriched, 24919810.8 Intensity)
- HCN4: (group enriched, 22405.4 Intensity)
- TTYH3 (tweety family member 3): (cell type enhanced, 10183794.0 Intensity)
- CACNA2D3: (group enriched, 7094394.4 Intensity)
- PICK1: (cell type enhanced, 8919491.9 Intensity)
- SLC3A2: (group enriched, 132512996.1 Intensity)
- PCDHB14 (protocadherin beta 14): (cell type enriched, 28174.5 Intensity)
- NYAP1: (group enriched, 478543.1 Intensity)
- PPP2R5E: (group enriched, 12994658.9 Intensity)
- AMOT: (group enriched, 348350.6 Intensity)
- TBC1D10B: (cell type enhanced, 4885876.3 Intensity)
- LRRC8A: (group enriched, 19381207.5 Intensity)
- ADGRB2: (cell type enhanced, 2392778.3 Intensity)
- TTBK2: (group enriched, 542890.0 Intensity)
- ASPHD2: (group enriched, 2227576.4 Intensity)
- REEP1 (receptor accessory protein 1): (group enriched, 2397739.1 Intensity)
- NCS1: (group enriched, 23882334.6 Intensity)
- SMAP1: (cell type enhanced, 7465638.9 Intensity)
- PHACTR3: (group enriched, 178086.8 Intensity)
- LRRC75A: (group enriched, 794497.5 Intensity)
- GRIN2A: (group enriched, 5355211.8 Intensity)
- GRIA3: (group enriched, 22191517.3 Intensity)
- PANX1: (group enriched, 1058404.3 Intensity)
- TRIM36 (tripartite motif containing 36): (group enriched, 9566758.9 Intensity)
- GUCY1A2: (cell type enhanced, 8475075.5 Intensity)
- OPCML: (group enriched, 96484501.5 Intensity)
- SYT1: (group enriched, 376861924.8 Intensity)
- LRRC49: (cell type enhanced, 581877.5 Intensity)
- MAP3K10: (group enriched, 2109384.3 Intensity)
- GPR150 (G protein-coupled receptor 150): (cell type enriched, 12070.1 Intensity)
- NKIRAS1: (group enriched, 10569003.2 Intensity)
- DPYSL5 (dihydropyrimidinase like 5): (group enriched, 144262540.3 Intensity)
- SPRED2: (group enriched, 570486.5 Intensity)
- UNC80: (cell type enhanced, 702293.2 Intensity)
- SLC24A4: (cell type enriched, 8995379.9 Intensity)
- RAB2B: (group enriched, 603062.2 Intensity)
- CNNM1: (group enriched, 3742571.2 Intensity)
- AP2A2: (cell type enhanced, 186148880.7 Intensity)
- PLXNC1: (cell type enhanced, 3200050.0 Intensity)
- EFNB2: (cell type enhanced, 177750.6 Intensity)
- ADCY2: (group enriched, 7463172.7 Intensity)
- SNX16: (group enriched, 11483.8 Intensity)
- ITM2C: (cell type enhanced, 4166864.8 Intensity)
- GDI1: (group enriched, 400524054.1 Intensity)
- PALS2: (cell type enhanced, 30457200.5 Intensity)
- PLPPR4: (group enriched, 8930784.4 Intensity)
- TUBAL3: (group enriched, 11443113.6 Intensity)
- RCAN2: (group enriched, 27197.8 Intensity)
- USP54: (group enriched, 425743.8 Intensity)
- ARL6: (cell type enhanced, 2933285.8 Intensity)
- LRRC4B: (group enriched, 2377662.6 Intensity)
- KLHL3: (cell type enhanced, 6755108.7 Intensity)
- TUBB3: (group enriched, 569537832.7 Intensity)
- AGAP2: (cell type enhanced, 27983085.7 Intensity)
- ZFHX2: (group enriched, 72363.0 Intensity)
- GRIP2: (group enriched, 104067.9 Intensity)
- SLC30A1: (cell type enhanced, 5692171.4 Intensity)
- ADAP1: (group enriched, 18391238.2 Intensity)
- COA1: (group enriched, 380654.6 Intensity)
- PPP1R16B: (group enriched, 309444.1 Intensity)
- DNM1: (group enriched, 449257190.7 Intensity)
- GOLGA7B: (group enriched, 2481228.9 Intensity)
- PEX5L: (group enriched, 20045996.0 Intensity)
- SYP: (cell type enhanced, 55170525.6 Intensity)
- GPRASP2 (G protein-coupled receptor associated sorting protein 2): (group enriched, 7093196.5 Intensity)
- PSD3: (group enriched, 74481652.2 Intensity)
- WDR37: (cell type enhanced, 57975221.1 Intensity)
- SBF1: (cell type enhanced, 71154215.3 Intensity)
- USP46: (group enriched, 61003.8 Intensity)
- PODXL2 (podocalyxin like 2): (group enriched, 422828.0 Intensity)
- PCDH17: (group enriched, 2558806.4 Intensity)
- PCDH7: (group enriched, 3390138.5 Intensity)
- SAMD14: (group enriched, 1319613.5 Intensity)
- PPP3CB: (group enriched, 216600670.2 Intensity)
- SLITRK2: (group enriched, 143897.9 Intensity)
- ARHGAP44: (cell type enhanced, 6773005.6 Intensity)
- AGPAT4: (group enriched, 2217859.7 Intensity)
- KCNJ4: (group enriched, 827620.2 Intensity)
- CNKSR2: (group enriched, 10581064.2 Intensity)
- STUM: (group enriched, 27543524.5 Intensity)
- SEPTIN7: (cell type enhanced, 260021331.5 Intensity)
- N4BP2L1: (group enriched, 2016505.9 Intensity)
- SLC30A3: (group enriched, 35021108.7 Intensity)
- GRIK1: (cell type enriched, 19618.0 Intensity)
- UNC5B (unc-5 netrin receptor B): (cell type enhanced, 790318.1 Intensity)
- DISP2: (group enriched, 252494.6 Intensity)
- LRP1B: (cell type enhanced, 3239370.0 Intensity)
- RAP1GAP2: (group enriched, 9581028.1 Intensity)
- CACNG2: (group enriched, 1842106.1 Intensity)
- SPOCK1: (group enriched, 160283.4 Intensity)
- PLSCR4: (cell type enhanced, 3802936.3 Intensity)
- MAP6: (group enriched, 360077009.4 Intensity)
- TBC1D25: (group enriched, 288985.3 Intensity)
- KBTBD3: (group enriched, 667669.0 Intensity)
- STMN4: (cell type enriched, 288468.5 Intensity)
- ABR: (cell type enhanced, 44880611.9 Intensity)
- HPCAL4: (group enriched, 21124092.1 Intensity)
- ANLN: (group enriched, 23522805.1 Intensity)
- ADGRB3: (group enriched, 1824040.8 Intensity)
- COLGALT2: (group enriched, 295307.7 Intensity)
- ULK2: (group enriched, 415109.4 Intensity)
- NRGN: (group enriched, 78974005.0 Intensity)
- SATB2: (group enriched, 2375809.8 Intensity)
- SLC25A25: (cell type enhanced, 5468942.1 Intensity)
- CNTN4: (cell type enhanced, 6756694.5 Intensity)
- TMEM240: (group enriched, 128867.6 Intensity)
- CYB5D2: (group enriched, 167988.6 Intensity)
- ARC: (group enriched, 1683008.3 Intensity)
- NTRK3: (cell type enhanced, 2600584.0 Intensity)
- GH1: (group enriched, 994583.3 Intensity)
- CX3CR1: (cell type enriched, 5240.4 Intensity)
- SEMA7A: (group enriched, 1240875.8 Intensity)
- SLC14A1: (group enriched, 13525560.1 Intensity)
- SFXN5: (cell type enhanced, 30522366.1 Intensity)
- RAB39B: (cell type enhanced, 2407546.1 Intensity)
- ADCY8: (group enriched, 1790779.9 Intensity)
- CDH4: (group enriched, 2271628.0 Intensity)
- MAST1: (group enriched, 6610845.2 Intensity)
- BCAS3: (cell type enhanced, 8179438.6 Intensity)
- TPBGL: (group enriched, 7647.3 Intensity)
- SLC8A2: (group enriched, 116582075.4 Intensity)
- PRR7: (cell type enriched, 6318.2 Intensity)
- SIRPA: (group enriched, 127229003.7 Intensity)
- NXPH3: (group enriched, 12689.2 Intensity)
- XKR7: (group enriched, 374779.2 Intensity)
- CDH8: (group enriched, 255759.8 Intensity)
- SEZ6L2: (cell type enhanced, 6353529.7 Intensity)
- MAP1A: (group enriched, 394673681.2 Intensity)
- GABRA2: (group enriched, 284542.1 Intensity)
- PPP3CC: (cell type enhanced, 6914228.1 Intensity)
- KCNAB1: (cell type enhanced, 314118.0 Intensity)
- RAPGEF5: (group enriched, 1131361.1 Intensity)
- IFITM3: (cell type enhanced, 41393967.2 Intensity)
- BEGAIN: (group enriched, 640536.7 Intensity)
- SYT3: (group enriched, 2522424.9 Intensity)
- NEO1: (group enriched, 22204619.3 Intensity)
- EPHX4: (group enriched, 1058782.3 Intensity)
- XKR6: (group enriched, 251363.2 Intensity)
- LRRC4: (cell type enriched, 137200.6 Intensity)
- SHISA7: (group enriched, 1466012.6 Intensity)
- VWA7: (group enriched, 561533.6 Intensity)
- STX1B: (cell type enhanced, 463948914.8 Intensity)
- NUDT22: (group enriched, 68186.1 Intensity)
- RAP2A: (group enriched, 39124882.6 Intensity)
- CPNE7: (group enriched, 8340950.2 Intensity)
- CYFIP2: (group enriched, 20999311.5 Intensity)
- SPATA2: (group enriched, 9711884.0 Intensity)
- TPBG: (cell type enhanced, 1676162.1 Intensity)
- GLUL: (group enriched, 111532438.1 Intensity)
- IGSF9B: (cell type enriched, 2919975.8 Intensity)
- PDE4C: (cell type enriched, 92546.5 Intensity)
- FAAP100: (group enriched, 11123.0 Intensity)
- ADAM11: (group enriched, 2248497.8 Intensity)
- SNCA: (group enriched, 225491725.3 Intensity)
- FBXO41: (group enriched, 12013785.8 Intensity)
- SNX32 (sorting nexin 32): (group enriched, 3183658.9 Intensity)
- PCYT1B: (group enriched, 360246.5 Intensity)
- KIF21A: (cell type enhanced, 33943558.8 Intensity)
- OSBPL7: (group enriched, 10914.0 Intensity)
- SEPTIN3: (group enriched, 105796997.9 Intensity)
- UNC13C: (group enriched, 2557239.6 Intensity)
- CNP: (group enriched, 1240986138.4 Intensity)
- CNTNAP3 (contactin associated protein family member 3): (cell type enriched, 616085.2 Intensity)
- GRIA4: (cell type enhanced, 1188950.0 Intensity)
- SHC3: (group enriched, 2069605.4 Intensity)
- DNAJC5: (cell type enhanced, 13758414.8 Intensity)
- SCAI: (group enriched, 34760002.3 Intensity)
- NALCN: (group enriched, 173022.4 Intensity)
- PSME4: (cell type enhanced, 1214748.8 Intensity)
- PPM1J: (group enriched, 659374.8 Intensity)
- KCND3: (group enriched, 534584.2 Intensity)
- PNMA6F: (group enriched, 982221.1 Intensity)
- WDR17 (WD repeat domain 17): (group enriched, 25118160.7 Intensity)
- GLT1D1: (group enriched, 197481.4 Intensity)
- PTPRZ1: (cell type enhanced, 29587015.0 Intensity)
- ISL1: (cell type enriched, 42254.0 Intensity)
- GSG1L: (group enriched, 190775.6 Intensity)
- EEIG2: (group enriched, 445331.2 Intensity)
- LGI3: (cell type enhanced, 7410648.6 Intensity)
- SPARCL1: (group enriched, 10318932.3 Intensity)
- RAB3B (RAB3B, member RAS oncogene family): (cell type enhanced, 4037922.1 Intensity)
- CACNA1A: (cell type enhanced, 4789965.6 Intensity)
- ADAM22: (group enriched, 26713033.1 Intensity)
- ABCD2: (cell type enhanced, 1033169.4 Intensity)
- ACSL6: (group enriched, 29383242.5 Intensity)
- KCTD17 (potassium channel tetramerization domain containing 17): (group enriched, 69899.7 Intensity)
- SLC20A1: (cell type enriched, 298493.4 Intensity)
- OXR1: (group enriched, 110999056.7 Intensity)
- MARCHF11: (cell type enriched, 3533.9 Intensity)
- PPP1R1B: (group enriched, 981769.5 Intensity)
- SCN2B: (group enriched, 1533155.1 Intensity)
- CACNA1E: (cell type enhanced, 26559487.5 Intensity)

Gene class: Elevated expression in Microglia and Neuropil (cell type (protein))
